GO term: nuclear-transcribed mRNA catabolic process, nonsense-mediated decay
Species: Sus scrofa
Database: Gene Ontology annotations
Description: The nonsense-mediated decay pathway for nuclear-transcribed mRNAs degrades mRNAs in which an amino-acid codon has changed to a nonsense codon; this prevents the translation of such mRNAs into truncated, and potentially harmful, proteins.
Identifier: GO:0000184
Synonyms: mRNA breakdown, nonsense-mediated decay; mRNA catabolic process, nonsense-mediated; mRNA catabolism, nonsense-mediated; mRNA degradation, nonsense-mediated decay; nonsense-mediated mRNA decay; nuclear mRNA catabolic process, nonsense-mediated decay
Parent terms: is a nuclear-transcribed mRNA catabolic process
Child terms with annotated genes: nuclear-transcribed mRNA catabolic process, 3'-5' exonucleolytic nonsense-mediated decay (1)
Aspect: biological process
Evidence codes: IBA biological aspect of ancestor; IEA electronic annotation

Genes annotated directly (3):
- A0A8W4FAS7: involved in, IBA
- DHX34 (DExH-box helicase 34): involved in, IBA
- SMG5 (SMG5 nonsense mediated mRNA decay factor): involved in, IBA

Genes annotated directly: involved in, IEA; IBA (7):
LOC110258923 SMG1 SMG8 SMG9 UPF1 UPF2 UPF3B

Genes annotated directly: involved in, IEA (8):
- CTIF (cap binding complex dependent translation initiation factor)
- DCP2 (decapping mRNA 2)
- UPF3A (UPF3A regulator of nonsense mediated mRNA decay)
- EIF4A3 (eukaryotic translation initiation factor 4A3)
- PYM1 (PYM homolog 1, exon junction complex associated factor)
- NCBP2 (nuclear cap binding protein subunit 2)
- RBM8A (RNA binding motif protein 8A)
- RNPS1 (RNA binding protein with serine rich domain 1)

Genes annotated directly: involved in, IBA; IEA (5):
- PNRC2 (proline rich nuclear receptor coactivator 2)
- MAGOHB (mago homolog B, exon junction complex subunit)
- SMG6 (SMG6 nonsense mediated mRNA decay factor)
- NCBP1 (nuclear cap binding protein subunit 1)
- MAGOH (mago homolog, exon junction complex subunit)

Further genes annotated to more specific terms (1):
- SKIC2 (SKI2 subunit of superkiller complex)
